# asparaginyl-tRNA aminoacylation

Organism: Danio rerio
Source: Gene Ontology annotations
Aspect: biological process
Evidence codes: IBA biological aspect of ancestor; IEA electronic annotation

The process of coupling asparagine to asparaginyl-tRNA, catalyzed by asparaginyl-tRNA synthetase. The asparaginyl-tRNA synthetase is a class-II synthetase. The activated amino acid is transferred to the 3'-OH group of an asparagine-accetping tRNA.

Genes annotated directly (1):
- nars1 (asparaginyl-tRNA synthetase 1): involved in, IEA; IBA

Identifier: GO:0006421
Parent terms: is a tRNA aminoacylation for protein translation
